Organism: Homo sapiens
Source: Human Phenotype Ontology gene annotations

Genes with this phenotype in their diseases (6):
- IYD (iodotyrosine deiodinase): Familial thyroid dyshormonogenesis (ORPHA:95716, occasional)
- DUOXA2 (dual oxidase maturation factor 2): Familial thyroid dyshormonogenesis (ORPHA:95716, occasional)
- TG (thyroglobulin): Familial thyroid dyshormonogenesis (ORPHA:95716, occasional)
- TPO (thyroid peroxidase): Familial thyroid dyshormonogenesis (ORPHA:95716, occasional)
- DUOX2 (dual oxidase 2): Familial thyroid dyshormonogenesis (ORPHA:95716, occasional)
- SLC5A5 (solute carrier family 5 member 5): Familial thyroid dyshormonogenesis (ORPHA:95716, occasional)

Phenotype: Positive perchlorate discharge test
An abnormal result of the perchlorate discharge test. In this test, first radioactive iodine is administered, sufficient time is allowed to pass so that the radioactive iodine is captured by the thyroid,and then, perchlorate is administered orally. The perchlorate displaces non-organified iodide from the thyroid. The perchlorate discharge test is considered positive (abnormal) if there is an abnormally rapid loss of radioactive iodine from the thyroid.
Identifier: HP:0025482
Parent terms: is a Abnormality of thyroid physiology
